Compound: PD230150
Species: Homo sapiens
Database: Probes & Drugs

Targets (9):
- ALDH1A1 (aldehyde dehydrogenase 1 family member A1): biochemical pActivity 4.45
- FBXO3 (F-box protein 3): biochemical pActivity 4.9
- KDM4E (lysine demethylase 4E): biochemical pActivity 4.45
- KMT2A (lysine methyltransferase 2A): biochemical pActivity 5.25
- LMNA (lamin A/C): biochemical pActivity 4.75
- MAPT (microtubule associated protein tau): biochemical pActivity 5.0
- MEN1 (menin 1): biochemical pActivity 5.25
- POLB (DNA polymerase beta): biochemical pActivity 4.05
- PTPN11 (protein tyrosine phosphatase non-receptor type 11): biochemical pActivity 6.5
